microRNA set: prostaglandin transmembrane transporter activity (GO:0015132)
Species: Homo sapiens
Database: miEAA, GO Annotations indirect mature

microRNAs (130):
hsa-let-7a-3p, hsa-let-7b-3p, hsa-let-7e-5p, hsa-let-7f-1-3p, hsa-miR-1-3p, hsa-miR-103a-3p, hsa-miR-105-5p, hsa-miR-107, hsa-miR-1224-3p, hsa-miR-1236-3p, hsa-miR-1238-3p, hsa-miR-125b-5p, hsa-miR-1277-5p, hsa-miR-1470, hsa-miR-147a, hsa-miR-147b-3p, hsa-miR-149-5p, hsa-miR-155-5p, hsa-miR-15a-5p, hsa-miR-15b-5p, hsa-miR-16-5p, hsa-miR-181a-5p, hsa-miR-181b-2-3p, hsa-miR-181b-3p, hsa-miR-192-5p,
hsa-miR-195-5p, hsa-miR-1972, hsa-miR-204-5p, hsa-miR-210-3p, hsa-miR-211-5p, hsa-miR-215-5p, hsa-miR-218-1-3p, hsa-miR-23b-3p, hsa-miR-26b-5p, hsa-miR-2909, hsa-miR-296-3p, hsa-miR-29a-3p, hsa-miR-300, hsa-miR-3150b-3p, hsa-miR-324-5p, hsa-miR-330-3p, hsa-miR-335-5p, hsa-miR-370-5p, hsa-miR-371a-5p, hsa-miR-371b-5p, hsa-miR-372-5p, hsa-miR-373-5p, hsa-miR-374b-3p, hsa-miR-381-3p, hsa-miR-3907,
hsa-miR-3911, hsa-miR-3919, hsa-miR-3924, hsa-miR-3941, hsa-miR-3974, hsa-miR-424-5p, hsa-miR-4264, hsa-miR-4275, hsa-miR-4287, hsa-miR-4420, hsa-miR-4433b-3p, hsa-miR-4524a-5p, hsa-miR-4524b-5p, hsa-miR-4635, hsa-miR-4645-5p, hsa-miR-4650-5p, hsa-miR-466, hsa-miR-4666a-3p, hsa-miR-4667-3p, hsa-miR-4672, hsa-miR-4673, hsa-miR-4685-3p, hsa-miR-4687-5p, hsa-miR-4689, hsa-miR-4691-5p,
hsa-miR-4756-3p, hsa-miR-4768-5p, hsa-miR-4784, hsa-miR-497-5p, hsa-miR-511-5p, hsa-miR-5193, hsa-miR-548ae-3p, hsa-miR-548ah-3p, hsa-miR-548aj-3p, hsa-miR-548am-3p, hsa-miR-548aq-3p, hsa-miR-548j-3p, hsa-miR-548x-3p, hsa-miR-5582-3p, hsa-miR-581, hsa-miR-616-5p, hsa-miR-622, hsa-miR-640, hsa-miR-642a-5p, hsa-miR-644a, hsa-miR-659-5p, hsa-miR-660-3p, hsa-miR-670-3p, hsa-miR-6734-3p, hsa-miR-6748-5p,
hsa-miR-6749-3p, hsa-miR-6758-5p, hsa-miR-6759-5p, hsa-miR-6765-3p, hsa-miR-6768-5p, hsa-miR-6780a-3p, hsa-miR-6792-3p, hsa-miR-6793-5p, hsa-miR-6809-3p, hsa-miR-6818-5p, hsa-miR-6832-3p, hsa-miR-6833-3p, hsa-miR-6838-5p, hsa-miR-6856-3p, hsa-miR-6856-5p, hsa-miR-6858-5p, hsa-miR-6873-3p, hsa-miR-6881-3p, hsa-miR-6887-3p, hsa-miR-7-1-3p, hsa-miR-7-2-3p, hsa-miR-7111-3p, hsa-miR-7853-5p, hsa-miR-8064, hsa-miR-8065,
hsa-miR-874-5p, hsa-miR-877-3p, hsa-miR-92b-3p, hsa-miR-933, hsa-miR-98-3p
